Compound: tert-Butylhydroquinone
Species: Homo sapiens
Database: DSigDB
Evidence: ChEMBL activity

Targets (4):
- ALDH1A1 (aldehyde dehydrogenase 1 family member A1): Potency 3548.1 nM; Potency 79.4 nM; Potency 1995.3 nM
- ALOX15 (arachidonate 15-lipoxygenase): Potency 19952.6 nM
- EHMT2 (euchromatic histone lysine methyltransferase 2): Potency 4466.8 nM
- HSD17B10 (hydroxysteroid 17-beta dehydrogenase 10): Potency 3162.3 nM; Potency 31622.8 nM
